Gene set: regulation of cell fate specification
Species: Homo sapiens
Database: Harmonizome dataset GO Biological Process Annotations 2015
Description: Any process that mediates the adoption of a specific fate by a cell. (Gene Ontology, GO_0042659)
Link: http://amigo.geneontology.org/amigo/term/GO:0042659
Set type: biological process

Genes (17):
- GFI1 (growth factor independent 1 transcriptional repressor)
- BMPR1A (bone morphogenetic protein receptor type 1A)
- MESP1 (mesoderm posterior bHLH transcription factor 1)
- ANKAR (ankyrin and armadillo repeat containing)
- DUSP6 (dual specificity phosphatase 6)
- WNT3A (Wnt family member 3A)
- CTNNB1 (catenin beta 1)
- HNF1B (HNF1 homeobox B)
- PAX6 (paired box 6)
- FZD7 (frizzled class receptor 7)
- FGF2 (fibroblast growth factor 2)
- FGFR1 (fibroblast growth factor receptor 1)
- JUP (junction plakoglobin)
- LMO4 (LIM domain only 4)
- SOX17 (SRY-box transcription factor 17)
- DKK1 (dickkopf Wnt signaling pathway inhibitor 1)
- SFRP2 (secreted frizzled related protein 2)
